L-ascorbic acid transmembrane transporter activity
Macaca mulatta, Gene Ontology annotations

Enables the transfer of L-ascorbate from one side of a membrane to the other. L-ascorbate, (2R)-2-[(1S)-1,2-dihydroxyethyl]-4-hydroxy-5-oxo-2,5-dihydrofuran-3-olate, is vitamin C and has co-factor and anti-oxidant activities in many species.

Identifier: GO:0015229
Synonyms: L-ascorbate transporter activity; vitamin C transporter activity
Parent terms: is a monosaccharide transmembrane transporter activity; is a carboxylic acid transmembrane transporter activity; is a vitamin transmembrane transporter activity
Aspect: molecular function
Evidence codes: IBA biological aspect of ancestor; IEA electronic annotation

Genes annotated directly (2):
- SLC23A1 (solute carrier family 23 member 1): enables, IBA; IEA
- SLC23A2 (solute carrier family 23 member 2): enables, IBA; IEA
